# amyotrophic lateral sclerosis type 13

Organism: Homo sapiens
Source: Alliance of Genome Resources disease annotations
Evidence codes: IEA electronic annotation

An amyotrophic lateral sclerosis where a mutation that has material basis in the ATXN2 gene on chromosome 12 contributes to suscepitbility.

Associated genes (2):
- ATXN2 (ataxin 2): implicated via orthology, IEA based on PBP1 (Sce)
- ATXN2L (ataxin 2 like): implicated via orthology, IEA based on PBP1 (Sce)

Identifier: DOID:0060204
Synonyms: ALS13; amyotrophic lateral sclerosis 13
Parent terms: is a amyotrophic lateral sclerosis
